Set: mir335
Organism: Homo sapiens
Source: Harmonizome dataset GeneRIF Biological Term Annotations
Set type: biological term
Association: gene-biological term associations from literature-supported statements describing functions of genes
Measurement: association by literature curation
microRNA 335. microRNAs (miRNAs) are short (20-24 nt) non-coding RNAs that are involved in post-transcriptional regulation of gene expression in multicellular organisms by affecting both the stability and translation of mRNAs. miRNAs are transcribed by RNA polymerase II as part of capped and polyadenylated primary transcripts (pri-miRNAs) that can be either protein-coding or non-coding. The primary transcript is cleaved by the Drosha ribonuclease III enzyme to produce an approximately 70-nt stem-loop precursor miRNA (pre-miRNA), which is further cleaved by the cytoplasmic Dicer ribonuclease to generate the mature miRNA and antisense miRNA star (miRNA*) products. The mature miRNA is incorporated into a RNA-induced silencing complex (RISC), which recognizes target mRNAs through imperfect base pairing with the miRNA and most commonly results in translational inhibition or destabilization of the target mRNA. The RefSeq represents the predicted microRNA stem-loop. [provided by RefSeq, Sep 2009] (NCBI Entrez Gene Database, 442904)

Genes (15):
- FMN2 (formin 2)
- MEST (mesoderm specific transcript)
- MIR139 (microRNA 139)
- MIR363 (microRNA 363)
- POU5F1 (POU class 5 homeobox 1)
- MAPK1 (mitogen-activated protein kinase 1)
- MIR126 (microRNA 126)
- MIR675 (microRNA 675)
- SP1 (Sp1 transcription factor)
- MIR335 (microRNA 335)
- PAX6 (paired box 6)
- BCL2L2 (BCL2 like 2)
- ROCK1 (Rho associated coiled-coil containing protein kinase 1)
- DAAM2 (dishevelled associated activator of morphogenesis 2)
- FMNL3 (formin like 3)
